# glutamate receptor signaling pathway

Organism: Homo sapiens
Source: Harmonizome dataset GO Biological Process Annotations 2023
Set type: biological process
Association: gene-biological process associations from curated gene annotations
Measurement: association by literature curation

A series of molecular signals initiated by the binding of glutamate to a glutamate receptor on the surface of a target cell, and ending with regulation of a downstream cellular process, e.g. transcription. (Gene Ontology, GO_0007215)

Genes (36):
- GRIN3A (glutamate ionotropic receptor NMDA type subunit 3A)
- GRIA2 (glutamate ionotropic receptor AMPA type subunit 2)
- GRID2 (glutamate ionotropic receptor delta type subunit 2)
- GRIN1 (glutamate ionotropic receptor NMDA type subunit 1)
- GNAQ (G protein subunit alpha q)
- GRM1 (glutamate metabotropic receptor 1)
- FMR1 (fragile X messenger ribonucleoprotein 1)
- GRIK4 (glutamate ionotropic receptor kainate type subunit 4)
- PTK2B (protein tyrosine kinase 2 beta)
- GRIN3B (glutamate ionotropic receptor NMDA type subunit 3B)
- GRM8 (glutamate metabotropic receptor 8)
- APP (amyloid beta precursor protein)
- GRM5 (glutamate metabotropic receptor 5)
- GRIN2D (glutamate ionotropic receptor NMDA type subunit 2D)
- GRIA4 (glutamate ionotropic receptor AMPA type subunit 4)
- GRM7 (glutamate metabotropic receptor 7)
- HOMER2 (homer scaffold protein 2)
- CLN3 (CLN3 lysosomal/endosomal transmembrane protein, battenin)
- GRIA3 (glutamate ionotropic receptor AMPA type subunit 3)
- GRIK3 (glutamate ionotropic receptor kainate type subunit 3)
- GRIN2B (glutamate ionotropic receptor NMDA type subunit 2B)
- GRM4 (glutamate metabotropic receptor 4)
- GRIN2C (glutamate ionotropic receptor NMDA type subunit 2C)
- GRM6 (glutamate metabotropic receptor 6)
- HOMER3 (homer scaffold protein 3)
- GRIK1 (glutamate ionotropic receptor kainate type subunit 1)
- HOMER1 (homer scaffold protein 1)
- CDK5R1 (cyclin dependent kinase 5 regulatory subunit 1)
- GRIN2A (glutamate ionotropic receptor NMDA type subunit 2A)
- GRIK2 (glutamate ionotropic receptor kainate type subunit 2)
- CPEB4 (cytoplasmic polyadenylation element binding protein 4)
- PLCB1 (phospholipase C beta 1)
- KCNB1 (potassium voltage-gated channel subfamily B member 1)
- GRM3 (glutamate metabotropic receptor 3)
- TRPM1 (transient receptor potential cation channel subfamily M member 1)
- GRM2 (glutamate metabotropic receptor 2)

Link: http://amigo.geneontology.org/amigo/term/GO_0007215
